# EMT-like cell, Pancreas

Organism: Homo sapiens
Source: CellMarker 2.0
Tissue: Pancreas
Condition: normal

Marker genes (3):
- CDH2 (cadherin 2): experiment (PMID 32988401)
- SNAI2 (snail family transcriptional repressor 2): experiment (PMID 32988401)
- ZEB1 (zinc finger E-box binding homeobox 1): experiment (PMID 32988401)

Papers: Single-cell transcriptome analysis of tumor and stromal compartments of pancreatic ductal adenocarcinoma primary tumors and metastatic lesions. Genome medicine 2020 (PMID 32988401)
